abnormal axial mesoderm
Xenopus laevis, Xenbase phenotype annotations

Abnormality of axial mesoderm.

Identifier: XPO:0101040
Synonyms: abnormality of axial mesoderm

Genes whose perturbation gives this phenotype (5):
- cdh3.L (cadherin 3 L homeolog): morpholino injection PMID:38346069
- cdh3.S (cadherin 3 S homeolog): morpholino injection PMID:38346069
- has1.S (hyaluronan synthase 1 S homeolog): morpholino injection PMID:38346069
- sdc4.L (syndecan 4 L homeolog): morpholino injection PMID:38346069
- sdc4.S (syndecan 4 S homeolog): morpholino injection PMID:38346069
